Organism: Homo sapiens
Source: Harmonizome dataset PFOCR Pathway Figure Associations 2023
Set type: pathway

Genes (22):
IGF1, MMP2, CD44, MMP3, EGF, MMP13, SERPINE2, MMP16, MMP9, MMP15, PLAT, PLAU, MMP14, MMP1, MMP10, MMP12, EGFR, TIMP3, TIMP2, PLG, PLAUR, TIMP1

Gene list: PMC2537559__F4
Alterations in extraceullular matrix and secreted proteins associated with metastatic cancer (Pathway Figure Optical Character Recognition, )
Study: PMC2537559
Link: https://pfocr.wikipathways.org/figures/PMC2537559__F4.html
